Organism: Homo sapiens
Source: GenCC gene-disease validity submissions

Genes (1):
- PDIA2 (protein disulfide isomerase family A member 2): limited (autosomal dominant, PanelApp Australia) PMID:20098615

Disease: aortic valve disorder
Identifier: MONDO:0003803
